Relations of Saccharomyces cerevisiae KNS1 in curated interaction databases, through Pathway Commons

KNS1 interacts with ATG12 (IntAct) [PMID 14690591]; GBP2 (IntAct/BioGRID) [PMID 20489023]; HSF1 (BioGRID) [PMID 18793336]; MRM1 (IntAct/BioGRID) [PMID 20489023]; NDC80 (BioGRID) [PMID 17634282]; NOP9 (IntAct/BioGRID) [PMID 20489023]; PWP1 (IntAct/BioGRID) [PMID 20489023]; RRP12 (IntAct/BioGRID) [PMID 20489023]; TCP1 (IntAct/BioGRID) [PMID 20489023]; TPS2 (IntAct/BioGRID) [PMID 11805837]; XRN1 (IntAct/BioGRID) [PMID 20489023].